Organism: Drosophila melanogaster
Source: Alliance of Genome Resources disease annotations
Evidence codes: IEA electronic annotation

Associated genes (3):
- CG8993 (uncharacterized protein): implicated via orthology, IEA based on TXN2 (Hsa)
- CG3719 (uncharacterized protein): implicated via orthology, IEA based on TXN2 (Hsa)
- CG8517 (uncharacterized protein): implicated via orthology, IEA based on TXN2 (Hsa)

Disease: combined oxidative phosphorylation deficiency 29
A combined oxidative phosphorylation deficiency that has material basis in homozygous or compound heterozygous mutation in the TXN2 gene on chromosome 22q12.3.
Identifier: DOID:0111501
Synonyms: COXPD29; TXN2-RELATED CONDITION
Parent terms: is a autosomal recessive disease; is a combined oxidative phosphorylation deficiency
